Phenotype: Subcortical cerebral atrophy
Species: Homo sapiens
Database: Human Phenotype Ontology gene annotations
Description: Atrophy of the cerebral subcortical white and gray matter, termed subcortical atrophy, reflects loss of nerve cells in the basal ganglia or fibers in the deep white matter.
Identifier: HP:0012157
Parent terms: is a Atrophy/Degeneration affecting the cerebrum
Child terms with annotated genes: Pallidal degeneration (1)

Genes with this phenotype in their diseases (18):
- LHX1 (LIM homeobox 1): 17q12 microdeletion syndrome (ORPHA:261265, occasional)
- MAN2B1 (mannosidase alpha class 2B member 1): Alpha-mannosidosis, infantile form (ORPHA:309282, occasional); Alpha-mannosidosis, adult form (ORPHA:309288, occasional)
- SEL1L (SEL1L adaptor subunit of SYVN1 ubiquitin ligase): progressive ataxia absent speech neurodevelopmental disorder with poor growth and dysmorphic facies (OMIM:621067, 1/1)
- FGFR1 (fibroblast growth factor receptor 1): Encephalocraniocutaneous lipomatosis (ORPHA:2396, frequent)
- ACTB (actin beta): Baraitser-Winter cerebrofrontofacial syndrome (ORPHA:2995, frequent)
- KRAS (KRas proto-oncogene, GTPase): Encephalocraniocutaneous lipomatosis (ORPHA:2396, frequent)
- ACTG1 (actin gamma 1): Baraitser-Winter cerebrofrontofacial syndrome (ORPHA:2995, frequent)
- RAB32 (RAB32, member RAS oncogene family): Parkinson disease 26, autosomal dominant, susceptibility to (OMIM:620923, 1/1)
- HNF1B (HNF1 homeobox B): 17q12 microdeletion syndrome (ORPHA:261265, occasional)
- COG7 (component of oligomeric golgi complex 7): COG7-CDG (ORPHA:79333, occasional)
- MBTPS2 (membrane bound transcription factor peptidase, site 2): Ichthyosis follicularis-alopecia-photophobia syndrome (ORPHA:2273, occasional)
- SHPK (sedoheptulokinase): Isolated sedoheptulokinase deficiency (ORPHA:440713, frequent)
- EHMT1 (euchromatic histone lysine methyltransferase 1): Kleefstra syndrome due to 9q34 microdeletion (ORPHA:96147, occasional)
- DNM1L (dynamin 1L): encephalopathy, lethal, due to defective mitochondrial peroxisomal fission 1 (OMIM:614388, 1/1)
- TCTN3 (tectonic family member 3): Orofaciodigital syndrome type 4 (ORPHA:2753, frequent)
- ALG3 (ALG3 alpha-1,3- mannosyltransferase): ALG3-CDG (ORPHA:79321, very rare)
- MYO5A (myosin VA): Neuroectodermal melanolysosomal disease (ORPHA:33445, occasional)
- POGZ (pogo transposable element derived with ZNF domain): White-Sutton syndrome (ORPHA:468678, very rare)

Further genes annotated to more specific terms (1):
GCDH
